Compound: isoniazid
Species: Homo sapiens
Database: DSigDB
Evidence: text mining of abstracts

Genes named with it (42):
- BCL2 (BCL2 apoptosis regulator): PMID 20041301, 23474389, 20433247, 23609809, 20479784, 23819802
- CYP2B6 (cytochrome P450 family 2 subfamily B member 6): PMID 24786179, 24180002, 21148250, 20626352, 23775837, 23990572
- TUBE1 (tubulin epsilon 1): PMID 20675405, 20338766, 23973062, 22119129, 22944282
- INS (insulin): PMID 20041301, 20698498, 20729210, 21438592, 21418501, 23595176
- PHETA1 (PH domain containing endocytic trafficking adaptor 1): PMID 23327641, 22531058, 24000490, 20195289, 20195289, 24532369
- TPM3 (tropomyosin 3): PMID 24721236, 23440582, 24223122, 24795048, 20487550, 23263819
- SLC52A2 (solute carrier family 52 member 2): PMID 23475203, 21145625, 22283812, 22830618, 21709081
- GRN (granulin precursor): PMID 20392347, 20074413, 19673965, 20627812, 21575292, 23044446
- KSR1 (kinase suppressor of ras 1): PMID 23924993, 24045008, 23222868, 23093034, 23725012, 23118147
- RNF34 (ring finger protein 34): PMID 22503208, 22170905, 22235262, 23263819, 24821057, 24599230
- CYGB (cytoglobin): PMID 21148250, 20557923, 19835560, 24929095, 20392357, 24910189
- TSC1 (TSC complex subunit 1): PMID 23147148, 20702677, 23984854, 21439097, 24627041, 24738068
- INTS4 (integrator complex subunit 4): PMID 21576458, 21831343, 20691596, 22451044, 21338345, 22833103
- TNF (tumor necrosis factor): PMID 22677117, 23885330, 22139204, 21728156, 21923840, 21923840
- PLXNA3 (plexin A3): PMID 19387669, 22365136, 23103177, 20933169, 21365873
- MPO (myeloperoxidase): PMID 22875898, 21837497, 23236893, 23236893, 23603130, 24280274
- TXN (thioredoxin): PMID 21167624, 22144777, 21704744, 21704744, 24024160, 24754912
- NDUFA5 (NADH:ubiquinone oxidoreductase subunit A5): PMID 20888672, 22026918, 23240649, 20054829, 23228936, 21143326
- PRSS3 (serine protease 3): PMID 21645671, 22171320, 20795641, 20931982, 20121119, 22444580
- CYP2C8 (cytochrome P450 family 2 subfamily C member 8): PMID 20073996, 22506592, 23190413, 23394127, 23875638, 21261721
- ATP8A2 (ATPase phospholipid transporting 8A2): PMID 23141113, 21071459, 24512708, 19954909, 23911619, 22420168
- CSF2 (colony stimulating factor 2): PMID 23015129, 23015129, 20146981, 20709598, 23339213, 23529866
- INHA (inhibin subunit alpha): PMID 20408801, 22037847, 22751934, 24686575, 23600706, 22748570
- HLP (hyperkeratosis lenticularis perstans): PMID 23407222, 20922637, 21082517, 23775837, 24910189, 21540358
- TYRP1 (tyrosinase related protein 1): PMID 21141339, 24586360, 24443546, 21828030, 21922778, 24834351
- IFNG (interferon gamma): PMID 23593145, 22828646, 24018940, 23476763, 21219677, 23917533
- ALB (albumin): PMID 22327779, 24429311, 24615010, 22059181, 23997952, 20350615
- SLC17A5 (solute carrier family 17 member 5): PMID 24554383, 20487550, 21404650, 22863311, 24412379, 23007681
- SLC6A20 (solute carrier family 6 member 20): PMID 21394425, 24627041, 22308723, 21453482, 23826083
- IL10 (interleukin 10): PMID 24564876, 23556450, 23402191, 23658881, 22538807, 24290060
- CDT1 (chromatin licensing and DNA replication factor 1): PMID 21438592, 22228402, 22228402, 22228402, 21709081, 21709081
- F9 (coagulation factor IX): PMID 23362713, 24000490, 21323342, 23780739, 22444580
- ABCA1 (ATP binding cassette subfamily A member 1): PMID 20657733, 21643828, 24512708, 21338345, 22833103, 21778411
- SLC7A1 (solute carrier family 7 member 1): PMID 22751934, 23493326, 19907057, 20644308, 21717327, 23744165
- CD4 (CD4 molecule): PMID 20181972, 23349948, 22230143, 22507085, 23407223, 20299958
- GLI2 (GLI family zinc finger 2): PMID 23884130, 24075143, 24852277, 22233564, 22400713, 21731490
- IGHV3-16 (immunoglobulin heavy variable 3-16 (non-functional)): PMID 23082213, 24593909, 22012226, 23377313, 24637014, 24465778
- GSTT1 (glutathione S-transferase theta 1): PMID 23082213, 22012226, 23377313, 24637014, 24465778
- HPD (4-hydroxyphenylpyruvate dioxygenase): PMID 20658742, 21384513, 23780789, 20657733, 23282557, 23982126
- TSPAN1 (tetraspanin 1): PMID 23150149, 21913872, 23053951, 23407048, 23216273, 24533708
- SLC25A16 (solute carrier family 25 member 16): PMID 24531402, 24522984, 22057528, 20372992, 20387095, 22512573
- CYREN (cell cycle regulator of NHEJ): PMID 21106185, 20421121, 25021896, 23188583, 23595176, 21055006
